Curated Gene Ontology annotations of one organism
Evidence codes: ISS sequence or structural similarity

GTPase activity (molecular function, GO:0003924)
- L (RNA-directed RNA polymerase L): enables, ISS

host cell Golgi membrane (cellular component, GO:0044178)
- F (Fusion glycoprotein F0): located in, ISS

host cell cytoplasm (cellular component, GO:0030430)
- 1C (Non-structural protein 1): located in, ISS
- M (Matrix protein): located in, ISS
- M2-1 (Protein M2-1): located in, ISS
- L: located in, ISS
- P (Phosphoprotein): located in, ISS
- N (Nucleoprotein): located in, ISS

host cell mitochondrion (cellular component, GO:0033650)
- 1C: located in, ISS

host cell nucleus (cellular component, GO:0042025)
- M: located in, ISS
- M2-1: located in, ISS

host cell plasma membrane (cellular component, GO:0020002)
- M: located in, ISS
- F: located in, ISS

virion membrane (cellular component, GO:0055036)
- F: located in, ISS

Organism: Pneumonia virus of mice 15
